Gene set: Cutaneous Syndactyly
Species: Homo sapiens
Database: Harmonizome dataset DisGeNET Gene-Phenotype Associations
Description: A soft tissue continuity in the A/P axis between two digits that extends distally to at least the level of the proximal interphalangeal joints, or a soft tissue continuity in the A/P axis between two digits that lies significantly distal to the flexion crease that overlies the metacarpophalangeal or metatarsophalangeal joint of the adjacent digits. (Human Phenotype Ontology, HP_0012725)
Link: https://www.disgenet.org/browser/0/1/0/C1861921
Set type: phenotype
Association: gene-phenotype associations curated from genetic association studies
Measurement: genetic association by data aggregation from genome-wide association and other genetic association studies

Genes (16):
- ANKRD11 (ankyrin repeat domain 11)
- MAP3K20 (mitogen-activated protein kinase kinase kinase 20)
- BLTP1 (bridge-like lipid transfer protein family member 1)
- FREM2 (FRAS1 related extracellular matrix 2)
- SMO (smoothened, frizzled class receptor)
- TBC1D24 (TBC1 domain family member 24)
- TWIST1 (twist family bHLH transcription factor 1)
- CKAP2L (cytoskeleton associated protein 2L)
- TMEM94 (transmembrane protein 94)
- BHLHA9 (basic helix-loop-helix family member a9)
- MEIS2 (Meis homeobox 2)
- RBM10 (RNA binding motif protein 10)
- GRIP1 (glutamate receptor interacting protein 1)
- CACNA1C (calcium voltage-gated channel subunit alpha1 C)
- CDH11 (cadherin 11)
- NIPBL (NIPBL cohesin loading factor)
